# negative regulation of cellular protein metabolic process (GO:0032269)

Organism: Caenorhabditis elegans
Source: WormEnrichr library GO Biological Process GeneRIF
Set type: genes linked to the term through PubMed papers that mention both

Genes (44):
agef-1, apa-2, arf-5, ccm-3, cebp-1, cmk-1, daf-16, dapk-1, dpy-26, dpy-27, dpy-28, dsh-2, egl-19, fzr-1, gck-1, glr-1, let-23, lgl-1, lury-1, mig-5, mir-34, mom-5, ncap-1, nipi-3, npr-22,
pinn-1, sas-5, skn-1, slo-1, slo-2, smcl-1, sorf-1, sorf-2, sur-7, sydn-1, sys-1, tom-1, unc-101, unc-13, unc-18, unc-2, unc-5, unc-87, wdr-23
